PHB2 (prohibitin 2)
Homo sapiens, TransmiR v3, ChIP-seq

Level 1: binding at a predicted promoter (10):
- hsa-mir-10401
- hsa-mir-12136
- hsa-mir-144
- hsa-mir-3648-1
- hsa-mir-451a
- hsa-mir-4732
- hsa-mir-6132
- hsa-mir-6724-1
- hsa-mir-6741
- hsa-mir-8089

Level 2: binding at a promoter supported by high-throughput data (1):
hsa-mir-1302-5
